# complex cortical dysplasia with other brain malformations 4

Organism: Homo sapiens
Source: Rat Genome Database disease ontology annotations
Evidence codes: IAGP association of genotype and phenotype; ISS sequence or structural similarity

A complex cortical dysplasia with other brain malformations that has material basis in autosomal dominant inheritance of heterozygous mutation in the tubulin gamma 1 gene on chromosome 17q21.

Genes annotated directly (1):
- TUBG1 (tubulin gamma 1): IAGP from ClinVar; IAGP from OMIM; IAGP from ClinVar PMID:25741868; 2 more

Identifier: DOID:0090138
Synonyms: CDCBM4
Parent terms: is a autosomal dominant disease; is a complex cortical dysplasia with other brain malformations
